Gene set: heparin metabolic process (GO:0030202)
Species: Drosophila melanogaster
Database: FlyEnrichr library GO Biological Process GeneRIF
Set type: genes linked to the term through PubMed papers that mention both

Genes (13):
- Als2 (Amyotrophic lateral sclerosis 2)
- dally (division abnormally delayed)
- dlp (dally-like)
- dpp (decapentaplegic)
- Dsor1 (Downstream of raf1)
- hh (hedgehog)
- Hs3st-A (Heparan sulfate 3-O sulfotransferase-A)
- Hs3st-B (Heparan sulfate 3-O sulfotransferase-B)
- ihog (interference hedgehog)
- nec (necrotic)
- RasGAP1 (Ras GTPase activating protein 1)
- shi (shibire)
- trol (terribly reduced optic lobes)
